microRNA set: positive regulation of CD8-positive, alpha-beta T cell extravasation (GO:2000451)
Species: Mus musculus
Database: miEAA, GO Annotations indirect mature

microRNAs (2):
- mmu-miR-3112-5p
- mmu-miR-376b-3p
